GO term: regulation of glycoprotein biosynthetic process
Species: Bos taurus
Database: Gene Ontology annotations
Description: Any process that modulates the rate, frequency, or extent of the chemical reactions and pathways resulting in the formation of a glycoprotein, a protein that contains covalently bound glycose (i.e. monosaccharide) residues; the glycose occurs most commonly as oligosaccharide or fairly small polysaccharide but occasionally as monosaccharide.
Identifier: GO:0010559
Parent terms: is a regulation of macromolecule biosynthetic process; is a regulation of glycoprotein metabolic process
Regulates: regulates glycoprotein biosynthetic process
Child terms with annotated genes: positive regulation of glycoprotein biosynthetic process (6); negative regulation of glycoprotein biosynthetic process (7); regulation of amyloid precursor protein biosynthetic process (6); regulation of protein O-linked glycosylation (2)
Aspect: biological process
Evidence codes: IBA biological aspect of ancestor; IEA electronic annotation

Genes annotated directly (2):
- GATA1 (GATA binding protein 1): involved in, IEA
- CCDC134 (coiled-coil domain containing 134): involved in, IBA; IEA

Further genes annotated to more specific terms (14):
CHP1 MEST IGF1 ITM2C ABCA2 ADAM10 PXYLP1 CTNNB1 ACOT8 MESD RECK ITM2B MGAT4D NECAB3
